ADAVOSERTIB
Homo sapiens, DGIdb

Targets (28):
- ABL1 (ABL proto-oncogene 1, non-receptor tyrosine kinase): DTC
- CDK5 (cyclin dependent kinase 5): DTC
- CLK4 (CDC like kinase 4): DTC
- CSNK1A1 (casein kinase 1 alpha 1): DTC
- FBXW7 (F-box and WD repeat domain containing 7): JAX-CKB
- FYN (FYN proto-oncogene, Src family tyrosine kinase): DTC
- IKBKE (inhibitor of nuclear factor kappa B kinase subunit epsilon): DTC
- JAK2 (Janus kinase 2): DTC
- JAK3 (Janus kinase 3): DTC
- KIT (KIT proto-oncogene, receptor tyrosine kinase): JAX-CKB
- LCK (LCK proto-oncogene, Src family tyrosine kinase): DTC
- LRRK2 (leucine rich repeat kinase 2): DTC
- MAP4K4 (mitogen-activated protein kinase kinase kinase kinase 4): DTC
- MAP4K5 (mitogen-activated protein kinase kinase kinase kinase 5): DTC
- NEK2 (NIMA related kinase 2): DTC
- NRAS (NRAS proto-oncogene, GTPase): JAX-CKB
- PAK4 (p21 (RAC1) activated kinase 4): DTC
- PRKCQ (protein kinase C theta): DTC
- PRKD3 (protein kinase D3): DTC
- PTK2 (protein tyrosine kinase 2): DTC
- SYK (spleen associated tyrosine kinase): DTC
- TAOK1 (TAO kinase 1): DTC
- TBK1 (TANK binding kinase 1): DTC
- TNK2 (tyrosine kinase non receptor 2): DTC
- TP53 (tumor protein p53): JAX-CKB
- TYRO3 (TYRO3 protein tyrosine kinase): DTC
- WEE1 (WEE1 G2 checkpoint kinase): inhibitor; CIViC, ChEMBL, ClearityFoundationClinicalTrial, GuideToPharmacology, MyCancerGenomeClinicalTrial, TALC, TTD, TdgClinicalTrial
- YES1 (YES proto-oncogene 1, Src family tyrosine kinase): DTC
